Organism: Homo sapiens
Source: HGNC gene groups

Members (2):
- ABL1
- ABL2

Gene group: Abl family tyrosine kinases (ABL)
References: PMID:2198571.
Identifier: HGNC group 1463
Parent terms: subgroup of Non-receptor tyrosine kinases
